# lipase binding

Organism: Sus scrofa
Source: Gene Ontology annotations
Aspect: molecular function
Evidence codes: IBA biological aspect of ancestor; IEA electronic annotation

Binding to a lipase.

Genes annotated directly (2):
- GPIHBP1 (glycosylphosphatidylinositol anchored high density lipoprotein binding protein 1): enables, IBA; IEA
- LRPAP1 (LDL receptor related protein associated protein 1): enables, IBA

Genes annotated directly: enables, IEA (7):
ANGPTL3, ANGPTL4, APOA5, APOB, APOH, CLPS, FAF2

Identifier: GO:0035473
Parent terms: is a enzyme binding
